microRNA set: negative regulation of protein acetylation
Species: Homo sapiens
Database: miEAA, miRPathDB GO Biological process mature

microRNAs (7):
- hsa-miR-1-3p
- hsa-miR-145-5p
- hsa-miR-199a-5p
- hsa-miR-203a-3p
- hsa-miR-210-3p
- hsa-miR-26a-5p
- hsa-miR-9-5p
